# FHF complex

Organism: Canis lupus familiaris
Source: Gene Ontology annotations
Aspect: cellular component
Evidence codes: IEA electronic annotation

A protein complex that is composed of AKTIP/FTS, FAM160A2/p107FHIP, and one or more members of the Hook family of proteins, HOOK1, HOOK2, and HOOK3. The complex is thought to promote vesicle trafficking and/or fusion, and associates with the homotypic vesicular sorting complex (the HOPS complex).

Genes annotated directly: part of, IEA (5):
- AKTIP (AKT interacting protein)
- FHIP1B (FHF complex subunit HOOK interacting protein 1B)
- HOOK1 (hook microtubule tethering protein 1)
- HOOK2 (hook microtubule tethering protein 2)
- HOOK3 (hook microtubule tethering protein 3)

Identifier: GO:0070695
Parent terms: is a protein-containing complex; part of cytoplasm
